Organism: Rattus norvegicus
Source: Rat Genome Database disease ontology annotations
Evidence codes: ISO sequence orthology; ISS sequence or structural similarity

Genes annotated directly (2):
- Alpl (alkaline phosphatase, biomineralization associated): ISO from CTD; ISO from OMIM; ISO from ClinVar PMID:10094560; 1 more
- Col11a2 (collagen type XI alpha 2 chain): ISO from ClinVar PMID:28492532

Disease: infantile hypophosphatasia
A hypophosphatasia that has material basis in homozygous or compound heterozygosity mutation in the gene encoding tissue-nonspecific alkaline phosphatase (ALPL) on chromosome 1p36.
Identifier: DOID:0110914
Synonyms: HOPS; HPPI; phosphoethanolaminuria
Parent terms: is a hypophosphatasia
